17760805-SuppTableS2b
Homo sapiens, Harmonizome dataset GeneSigDB Published Gene Signatures

Study: PMID:17760805
Link: http://genesigdb.org/genesigdb/signaturedetail.jsp?signatureId=17760805-SuppTableS2b
Set type: PubMedID
Association: gene-PubMedID associations by PubMedID of publication reporting gene signature
Measurement: association by data aggregation

Genes (87):
- DLEU1 (deleted in lymphocytic leukemia 1)
- TES (testin LIM domain protein)
- ISYNA1 (inositol-3-phosphate synthase 1)
- FHL2 (four and a half LIM domains 2)
- ITM2A (integral membrane protein 2A)
- CTSA (cathepsin A)
- RAP1GDS1 (Rap1 GTPase-GDP dissociation stimulator 1)
- ABCC4 (ATP binding cassette subfamily C member 4 (PEL blood group))
- PSTPIP2 (proline-serine-threonine phosphatase interacting protein 2)
- IL12RB2 (interleukin 12 receptor subunit beta 2)
- DEPTOR (DEP domain containing MTOR interacting protein)
- ASAH1 (N-acylsphingosine amidohydrolase 1)
- HOXA10 (homeobox A10)
- IGFBP7 (insulin like growth factor binding protein 7)
- CD302 (CD302 molecule)
- PDLIM5 (PDZ and LIM domain 5)
- PTPN22 (protein tyrosine phosphatase non-receptor type 22)
- SSX2IP (SSX family member 2 interacting protein)
- PLXNC1 (plexin C1)
- PAM (peptidylglycine alpha-amidating monooxygenase)
- ENOSF1 (enolase superfamily member 1)
- MGLL (monoglyceride lipase)
- DENND10 (DENN domain containing 10)
- PHACTR2 (phosphatase and actin regulator 2)
- ANKRD27 (ankyrin repeat domain 27)
- VANGL1 (VANGL planar cell polarity protein 1)
- MAP7 (microtubule associated protein 7)
- FCER1A (Fc epsilon receptor Ia)
- ALDH1A1 (aldehyde dehydrogenase 1 family member A1)
- MAPKAPK3 (MAPK activated protein kinase 3)
- PPIE (peptidylprolyl isomerase E)
- CSF2RB (colony stimulating factor 2 receptor subunit beta)
- NOTCH2 (notch receptor 2)
- FNDC3B (fibronectin type III domain containing 3B)
- PAWR (pro-apoptotic WT1 regulator)
- FKBP4 (FKBP prolyl isomerase 4)
- MDFIC (MyoD family inhibitor domain containing)
- SINHCAF (SIN3-HDAC complex associated factor)
- CTSC (cathepsin C)
- RAB32 (RAB32, member RAS oncogene family)
- CTSW (cathepsin W)
- MEST (mesoderm specific transcript)
- CASP6 (caspase 6)
- FAM30A (family with sequence similarity 30 member A)
- BAG2 (BAG cochaperone 2)
- EREG (epiregulin)
- GSE1 (Gse1 coiled-coil protein)
- PIK3CB (phosphatidylinositol-4,5-bisphosphate 3-kinase catalytic subunit beta)
- RAB38 (RAB38, member RAS oncogene family)
- HGSNAT (heparan-alpha-glucosaminide N-acetyltransferase)
- MPPED2 (metallophosphoesterase domain containing 2)
- KIT (KIT proto-oncogene, receptor tyrosine kinase)
- RAD50 (RAD50 double strand break repair protein)
- SPINK2 (serine peptidase inhibitor Kazal type 2)
- FOCAD (focadhesin)
- PRSS21 (serine protease 21)
- SERPINB1 (serpin family B member 1)
- ANXA1 (annexin A1)
- TCEAL9 (transcription elongation factor A like 9)
- IMPACT (impact RWD domain protein)
- CPA3 (carboxypeptidase A3)
- CRYGD (crystallin gamma D)
- FRY (FRY microtubule binding protein)
- MAP3K5 (mitogen-activated protein kinase kinase kinase 5)
- PDGFC (platelet derived growth factor C)
- FXR1 (FMR1 autosomal homolog 1)
- ZNF804A (zinc finger protein 804A)
- GALNT11 (polypeptide N-acetylgalactosaminyltransferase 11)
- RARS1 (arginyl-tRNA synthetase 1)
- NANS (N-acetylneuraminate synthase)
- LDHB (lactate dehydrogenase B)
- ELOVL6 (ELOVL fatty acid elongase 6)
- FAH (fumarylacetoacetate hydrolase)
- PARVB (parvin beta)
- EIF3L (eukaryotic translation initiation factor 3 subunit L)
- CYB5R4 (cytochrome b5 reductase 4)
- PLAGL1 (PLAG1 like zinc finger 1)
- SCRN1 (secernin 1)
- MTX2 (metaxin 2)
- PBX1 (PBX homeobox 1)
- SLC27A2 (solute carrier family 27 member 2)
- CST3 (cystatin C)
- BEX3 (brain expressed X-linked 3)
- SNX10 (sorting nexin 10)
- LGALS1 (galectin 1)
- RIOX2 (ribosomal oxygenase 2)
- DST (dystonin)
